Pneumonia
Homo sapiens, Harmonizome dataset DisGeNET Gene-Disease Associations

A lung disease that involves lung parenchyma or alveolar inflammation and abnormal alveolar filling with fluid (consolidation and exudation). It results from a variety of causes including infection with bacteria, viruses, fungi or parasites, and chemical or physical injury to the lungs. It is accompanied by fever, chills, cough, and difficulty in breathing. (Experimental Factor Ontology, EFO_0003106)

Link: https://www.disgenet.org/browser/0/1/0/C0519030
Set type: disease
Association: gene-disease associations curated from genetic association studies
Measurement: genetic association by data aggregation from genome-wide association and other genetic association studies

Genes (1006):
ABCA1 ABCA3 ABCB6 ABCC11 ABCC8 ABCF1 ABCG2 ABHD6 ACADVL ACCS ACE ACE2 ACKR1 ACKR3 ACP5 ACSS2 ACTA1 ACTB ACTN1 ADA ADAM17 ADAM8 ADIPOQ ADM ADORA2A
ADORA2B ADORA3 ADRB2 AGER AGRP AGT AHR AHSA1 AIDA AIM2 AIMP2 AKR1B1 AKT1 AKT2 ALB ALDH7A1 ALOX12 ALOX15 ALOX5 AMBP ANGPT1 ANGPT2 ANK1 ANXA2 ANXA5
AOAH AOC1 AOC2 AOC3 APOA1 APOE APRT AQP1 AQP4 AQP5 AR AREL1 ARG1 ARHGEF2 ARHGEF5 ARID3B ARIH1 ARTN ASAH1 ASCC2 ATF3 ATG16L1 ATG7 ATM ATP12A
ATP4A ATXN7 AVP BAAT BAG1 BATF2 BAX BCHE BCL2 BCL6 BDKRB1 BDNF BECN1 BET1 BMP1 BMP4 BMP6 BPIFA1 BRCA1 BRCA2 BRD4 BST1 BTBD8 BTK BTRC
BUD23 C3 C3AR1 C4BPB C5AR1 CA11 CA8 CADM1 CALCA CAMP CAP1 CARD10 CARD11 CASP1 CASP3 CASP8 CAT CAV1 CBLL2 CCDC22 CCDC39 CCDC40 CCL11 CCL13 CCL17
CCL18 CCL19 CCL2 CCL20 CCL21 CCL22 CCL24 CCL26 CCL3 CCL4 CCL5 CCL7 CCL8 CCN1 CCN2 CCNO CCR1 CCR2 CCR3 CCR4 CCR6 CCR7 CCR8 CCR9 CD14
CD19 CD2 CD200 CD248 CD274 CD276 CD28 CD40 CD40LG CD44 CD46 CD55 CD5L CD68 CD80 CD81 CD83 CD86 CDC42 CDK15 CDK16 CDKN2A CEACAM5 CEL CELF2
CEMIP CFAP298 CFAP300 CFAP97 CFB CFD CFH CFHR1 CFI CFP CFTR CHD7 CHI3L1 CHIA CHRM3 CHRNA4 CHUK CILK1 CIRBP CLCA1 CLDN1 CLDN2 CLDN7 CLEC1B CLEC6A
CLEC7A CLEC9A CLOCK CMKLR1 CNR2 COL4A5 COLEC11 COPA COX8A CP CPAP CPS1 CR2 CREBBP CRISP2 CRK CRLF2 CRLS1 CRP CRPPA CSF1 CSF2 CSF3 CST3 CTLA4
CTNNB1 CTSA CTSG CTSK CTSS CUX1 CX3CL1 CXCL1 CXCL10 CXCL12 CXCL13 CXCL2 CXCL5 CXCL8 CXCL9 CXCR2 CXCR3 CXCR4 CXCR5 CXCR6 CYBB CYLD CYP1A1 CYP1A2 CYP2A13
CYP2B6 CYP2E1 CYSLTR1 DCD DCDC2 DCLRE1C DDT DECR1 DEFB4A DEFB4B DHFR DHPS DKC1 DNAAF1 DNAAF11 DNAAF19 DNAAF2 DNAAF3 DNAAF4 DNAAF5 DNAAF6 DNAH1 DNAH11 DNAH5 DNAI1
DNAI2 DNAJB13 DNAJC5 DNAL1 DNASE1 DNMT3B DOCK8 DPP4 DPT DRC1 DRC2 DRC4 DROSHA DUOXA1 ECE1 EDN1 EDNRA EGF EGFR EGLN1 EGR1 ELANE ELN EMP1 ENTPD1
EPG5 EPHX1 EPHX2 EPO ERBB2 ERG ESAM ESR1 ESR2 ETS2 EXO1 F2 F2R F2RL1 F3 F8 FABP4 FABP5 FARSB FAS FASLG FBXO15 FCAR FCGR1A FCGR2A
FCGR2B FCGR3A FCGR3B FCN2 FDPS FER FES FEV FGF21 FGF7 FGG FKBP4 FLT3 FLT3LG FLVCR1 FOS FOSB FOSL1 FOXD1 FOXF1 FOXM1 FOXN1 FOXO3 FOXP3 FPR1
FPR2 FSCN1 FST FSTL1 FUT2 FXN FXYD5 GAA GABPA GADD45G GAS2L2 GAS6 GATA3 GCLC GCLM GDF15 GDF2 GFI1 GGPS1 GGT1 GGTLC3 GHRHR GIPC1 GLA GOT2
GP6 GPR15 GPRC5A GPT GPX1 GPX3 GRAP2 GRK2 GRN GRP GSDMB GSR GSTM1 GSTM2 GSTP1 GSTT1 GTF2H4 GZMA GZMB HACD1 HAMP HAVCR1 HAVCR2 HBEGF HCCS
HDAC6 HDAC9 HGF HIF1A HLA-C HLA-DPB1 HLA-DQA2 HLA-DRB1 HLA-E HMGB1 HMOX1 HOXD13 HP HPGDS HPR HPX HRG HSD11B1 HSH2D HSPA14 HSPA1A HSPA1B HSPA4 HSPB1 HSPB2
HSPB3 HSPD1 HTRA3 HYDIN IBTK ICAM1 ICOS ICOSLG ID2 IDO1 IFIH1 IFNA1 IFNA13 IFNAR1 IFNB1 IFNG IFNGR1 IGF1 IKBKB IKBKG IL10 IL10RB IL11 IL13 IL15
IL16 IL17A IL17B IL17C IL17D IL17F IL17RE IL18 IL19 IL1A IL1B IL1R1 IL1R2 IL1RN IL2 IL20 IL20RA IL21R IL22 IL22RA2 IL23A IL25 IL27 IL27RA IL2RA
IL2RB IL2RG IL31 IL31RA IL33 IL36G IL36R IL37 IL4 IL5 IL5RA IL6 IL6ST IL7 IL7R IL9 IMMT INSRR IRAK3 IRF4 IRF5 IRF8 ISG20 ISYNA1 ITCH
ITGA4 ITGA5 ITGAE ITGAV ITGAX ITGB2 ITGB4 IVNS1ABP JAK1 JAK3 JAM3 JTB JUN JUNB JUND KCNK6 KLF10 KLF2 KLF4 KLHL2 KLK5 KLRB1 KNG1 KRT19 LAIR1
LAMA1 LAMC2 LATS2 LCLAT1 LCN2 LCT LEP LGALS3 LGALS9 LIF LIG4 LILRB4 LNPEP LOC102723996 LPA LPAR1 LPAR2 LRBA LRPPRC LRRC56 LSP1 LTB4R LTB4R2 LTBP3 LTF
LY96 MAP3K14 MAP3K19 MAP3K7 MAP3K8 MAPK1 MAPK14 MAPK3 MAPK8 MARCHF1 MARK2 MAS1 MASP2 MBL2 MCAM MCEE MCIDAS MCL1 MDK MECP2 MEFV MEIS1 MFAP1 MIA MICA
MIF MIP MLKL MMP12 MMP13 MMP2 MMP28 MMP3 MMP8 MMP9 MMRN1 MOK MORF4L1 MOXD1 MPO MPP1 MPPE1 MPRIP MRC1 MRC2 MS4A1 MS4A2 MSC MSMB MT-CO1
MT-CO2 MT-CYB MTOR MTSS2 MUC1 MUC2 MUC5AC MUC5B MUL1 MYD88 MYDGF MYH11 MYLK MYO18A NAAA NAMPT NBEAL2 NBR1 NCF2 NCF4 NELFCD NEO1 NFATC2 NFATC3 NFE2L2
NFKB1 NFKB2 NFKBIA NINJ1 NIPBL NKX2-1 NLRC4 NLRP12 NLRP3 NLRP6 NME8 NMU NOD1 NOD2 NOS2 NOS3 NOTCH1 NPC2 NPHS1 NPR1 NR1I2 NR2C2 NR3C1 NR3C2 NR4A1
NSMCE3 NTF3 NTRK1 NTS OAS3 OCLN ODAD1 ODAD2 ODAD3 ODAD4 OFD1 OR10A4 OSBP2 OSM OSTM1 P2RY1 P2RY12 P2RY6 P4HB PADI4 PAEP PARN PARP1 PARP9 PBK
PCNA PCP4 PDCD1 PDCD2 PDE4A PDE5A PDE7A PDPN PEBP1 PECAM1 PER2 PES1 PF4 PGAM5 PGF PGLYRP4 PGPEP1 PGR PHB1 PHLPP2 PI3 PIAS1 PIGW PIK3CA PIK3CB
PIK3CD PIK3CG PIK3R3 PIKFYVE PINK1 PIWIL4 PLA2G15 PLA2G1B PLA2G2A PLA2G4A PLA2G5 PLA2G6 PLAAT4 PLAT PLAU PLCG2 PLCL1 PLD1 PLD2 PLEKHA7 PLG PLXNC1 PMEL PNP POLDIP2
POLG2 POMC POR POSTN PPARG PPM1K PPP1R11 PPP6R2 PRCP PRDX4 PREP PRKACG PRKAR1A PRKCA PRKCD PRKN PRMT1 PROC PROCR PRSS2 PRSS55 PRTN3 PSIP1 PSMD12 PTAFR
PTGDR2 PTGDS PTGER3 PTGER4 PTGES PTGS1 PTGS2 PTPA PTPN11 PTPN22 PTPRC PTX3 PYCARD RAB3D RAC1 RAC2 RAG1 RAG2 RANBP2 RAP1B RARA RARB RASA1 RBM8A REG3A
REN RENBP RETNLB RGS2 RIPK1 RIPK3 RIT1 RNASE2 RNASE3 RNF125 RNF19A RNF19B RNGTT RORA ROS1 RPGR RPS19 RRBP1 RSPH1 RSPH3 RSPH4A RSPH9 RTEL1 RTL1 RTN3
RUNX1 RYR1 S100A1 S100A12 S100A8 S100A9 S100B S1PR1 S1PR2 SAA1 SAA2 SAFB SARS1 SARS2 SART3 SAT1 SCAF1 SCAF11 SCGB1A1 SCGB3A2 SCT SDC1 SDC2 SDC4 SEC14L2
SELENON SELL SELP SELPLG SEMA4A SEMA6A SEMA7A SERPINA1 SERPINB1 SERPINB6 SERPIND1 SERPINE1 SERPING1 SETMAR SFRP5 SFTPA1 SFTPA2 SFTPB SFTPC SFTPD SGCG SGK1 SGPL1 SH2D1A SH3GLB2
SHBG SHH SIGIRR SIGLEC8 SIRT1 SIRT3 SIVA1 SIX2 SLC11A2 SLC12A2 SLC17A5 SLC27A5 SLC2A10 SLC35A1 SLC35C1 SLC52A1 SLC52A2 SLC5A1 SLC8A1 SLC9A6 SLIT2 SLPI SMARCD2 SMC3 SMOX
SMPD1 SMPD2 SMUG1 SND1 SOCS1 SOCS2 SOCS3 SOD2 SORBS1 SPAG1 SPESP1 SPHK1 SPHK2 SPP1 SPZ1 SRP54 SSRP1 ST8SIA4 STAT1 STAT3 STK36 STK39 STS STX2 SULF1
SUMF2 SYK TAC1 TAGLN TBK1 TBX21 TBXA2R TCIRG1 TEK TERT TFPI TFRC TGFA TGFB1 THBS1 THBS2 TICAM1 TIMELESS TIMP1 TIMP3 TINF2 TIPE2 TIRAP TLK1 TLR2
TLR3 TLR4 TLR5 TLR8 TLR9 TM7SF2 TNF TNFAIP3 TNFAIP6 TNFRSF11A TNFRSF13B TNFRSF13C TNFRSF1A TNFRSF1B TNFRSF25 TNFRSF6B TNFRSF8 TNFSF10 TNFSF12 TNFSF14 TNFSF4 TNNI3 TP53 TPX2 TRAF1
TRAF3IP2 TRAF5 TREM1 TRIM21 TRIM65 TRIM69 TRPA1 TRPM2 TRPM8 TRPV1 TRPV2 TRPV4 TSLP TSPO TTF1 TTR TUG1 TUT7 TWIST2 TXN TYMS UBAC1 UBE2Z UCN3 UGCG
UNC119 UROD USE1 USP13 VAPB VASP VCAM1 VCAN VCP VDR VEGFA VHL VIM VIP VSIR VTN VWF WAS WDR26 WNK4 WNT4 WNT5A WWP2 XPR1 ZAP70
ZBTB24 ZC3H12A ZC3HAV1 ZEB1 ZFP36 ZMYND10
